# Endothelial cell, Capillary

Organism: Mus musculus
Source: CellMarker 2.0
Tissue: Capillary
Condition: normal

Marker genes (18):
- Foxf1 (forkhead box F1): review (PMID 30427276)
- Edn1 (endothelin 1): experiment (PMID 34030460)
- Ca4 (carbonic anhydrase 4): experiment (PMID 34030460)
- Sgk1 (serum/glucocorticoid regulated kinase 1): experiment (PMID 34030460)
- Ntrk2 (neurotrophic tyrosine kinase, receptor, type 2): experiment (PMID 34030460)
- Aass (aminoadipate-semialdehyde synthase): experiment (PMID 32059779)
- Adgrl3 (adhesion G protein-coupled receptor L3): experiment (PMID 34030460)
- Plcb1 (phospholipase C, beta 1): experiment (PMID 34030460)
- Hmcn1 (hemicentin 1): experiment (PMID 34030460)
- Cd34 (CD34 antigen): review (PMID 30427276)
- Zfp608 (zinc finger protein 608): experiment (PMID 34030460)
- Adgre5 (adhesion G protein-coupled receptor E5): experiment (PMID 34030460)
- Epas1 (endothelial PAS domain protein 1): experiment (PMID 34030460)
- Gpihbp1 (GPI-anchored HDL-binding protein 1): experiment (PMID 34030460)
- Prx (periaxin): experiment (PMID 34030460)
- Glp1r (glucagon-like peptide 1 receptor): experiment (PMID 34030460)
- Glul (glutamate-ammonia ligase): experiment (PMID 32059779)
- Cldn5 (claudin 5): experiment (PMID 33057196)

Cell Ontology: CL:0000115
Papers: Single-Cell Transcriptome Atlas of Murine Endothelial Cells. Cell 2020 (PMID 32059779) | Building and Regenerating the Lung Cell by Cell. Physiological reviews 2019 (PMID 30427276) | Capillary cell-type specialization in the alveolus. Nature 2020 (PMID 33057196) | Integrated Single-Cell Atlas of Endothelial Cells of the Human Lung. Circulation 2021 (PMID 34030460)
